# katepimeron

Organism: Drosophila melanogaster
Source: FlyBase phenotype annotations (phenotypic class, or the anatomical structure affected)

Ventral part of the thoracic epimeron. Part of this sclerite develops from the mesothoracic leg disc and part from the metathoracic leg disc.

Genes whose perturbation gives this phenotype (1):
- Ubx (Ultrabithorax): Ubx<bx-34e> PMID:3023068; Ubx<abx-CAC4> PMID:3023068; Ubx<bx-3> PMID:3023068; 12 more

Identifier: FBbt:00004594
Synonyms: barrette; hypopleurite
Parent terms: is a sclerite; part of mesothoracic epimeron
